Disease: spastic ataxia 5
Species: Caenorhabditis elegans
Database: Alliance of Genome Resources disease annotations
Description: A spastic ataxia that is characterized by early onset of cerebellar ataxia, spasticity, oculomotor apraxia, dystonia and myoclonic epilepsy, has material basis in homozygous mutation in the AFG3L2 gene on chromosome 18p11.
Identifier: DOID:0050944
Synonyms: early-onset spastic ataxia-myoclonic epilepsy-neuropathy syndrome; spastic ataxia 5, autosomal recessive; SPAX5
Parent terms: is a autosomal recessive disease; is a spastic ataxia
Evidence codes: IEA electronic annotation

Associated genes (1):
- spg-7 (AFG3-like protein spg-7): implicated via orthology, IEA based on AFG3L2 (Hsa)
